# L-glutamine transport

Organism: Mus musculus
Source: Gene Ontology annotations
Aspect: biological process
Evidence codes: IBA biological aspect of ancestor; IDA direct assay; IEA electronic annotation; ISO sequence orthology; ISS sequence or structural similarity

The directed movement of glutamine, 2-amino-4-carbamoylbutanoic acid, into, out of or within a cell, or between cells, by means of some agent such as a transporter or pore.

Genes annotated directly (8):
- Slc38a2 (solute carrier family 38, member 2): involved in, IDA PMID:27742667; IBA; ISO; IEA
- Slc38a7 (solute carrier family 38, member 7): involved in, IDA PMID:21511949; IDA PMID:28416685; IEA; ISO
- Slc38a5 (solute carrier family 38, member 5): involved in, IBA; ISO; IEA
- Slc1a5 (solute carrier family 1 (neutral amino acid transporter), member 5): involved in, ISS; ISO
- Slc38a1 (solute carrier family 38, member 1): acts upstream of or within, IDA PMID:11325958 | involved in, IDA PMID:27655909; IBA
- Slc38a9 (solute carrier family 38, member 9): involved in, ISS; IEA; ISO
- Slc38a6 (solute carrier family 38, member 6): involved in, IBA
- Slc38a3 (solute carrier family 38, member 3): acts upstream of or within, IDA PMID:10716701 | involved in, IBA; ISO; IEA

Identifier: GO:0006868
Parent terms: is a neutral amino acid transport; is a L-amino acid transport
Child terms with annotated genes: L-glutamine secretion (2); L-glutamine import across plasma membrane (5)
